TRIM27 (tripartite motif containing 27)
Homo sapiens, RegNetwork

Targets (22):
- ABCA1 (ATP binding cassette subfamily A member 1)
- BEGAIN (brain enriched guanylate kinase associated)
- CHD4 (chromodomain helicase DNA binding protein 4)
- DNMT1 (DNA methyltransferase 1)
- EID1 (EP300 interacting inhibitor of differentiation 1)
- EIF3E (eukaryotic translation initiation factor 3 subunit E)
- EPC1 (enhancer of polycomb 1)
- FBF1 (Fas binding factor 1)
- FXYD6 (FXYD domain containing ion transport regulator 6)
- GFI1B (growth factor independent 1B transcriptional repressor)
- HDAC1 (histone deacetylase 1)
- KCTD15 (potassium channel tetramerization domain containing 15)
- MAGEA11 (MAGE family member A11)
- MCOLN1 (mucolipin TRP cation channel 1)
- PML (PML nuclear body scaffold)
- PRAM1 (PML-RARA regulated adaptor molecule 1)
- RB1 (RB transcriptional corepressor 1)
- TRIM11 (tripartite motif containing 11)
- TRIM23 (tripartite motif containing 23)
- TRIM27 (tripartite motif containing 27)
- TRIM29 (tripartite motif containing 29)
- ZBTB16 (zinc finger and BTB domain containing 16)
